Leber congenital amaurosis with early-onset deafness
Danio rerio, Alliance of Genome Resources disease annotations

A sensory system disease characterized by early-onset and severe photoreceptor and cochlear cell loss that has material basis in heterozygous mutation in the TUBB4B gene on chromosome 9q34.3.

Identifier: DOID:0112240
Synonyms: LCAEOD; TUBB4B-related condition; TUBB4B-RELATED DISORDERS
Parent terms: is a autosomal dominant disease; is a Leber congenital amaurosis
Evidence codes: IEA electronic annotation

Associated genes (3):
- tubb2b (tubulin, beta 2b): implicated via orthology, IEA based on TUBB4B (Hsa), Tubb4b (Mmu)
- tubb4ba (tubulin, beta 4B class IVba): implicated via orthology, IEA based on TUBB4B (Hsa), Tubb4b (Mmu)
- tubb4bb (tubulin, beta 4B class IVbb): implicated via orthology, IEA based on TUBB4B (Hsa), Tubb4b (Mmu)
